Gene list: dermatitis, atopic; eczema allergic
Species: Homo sapiens
Database: Harmonizome dataset GAD Gene-Disease Associations
Description: disease cluster belonging to disease group immune (Genetic Association Database)
Set type: disease
Association: gene-disease associations curated from genetic association studies
Measurement: genetic association by data aggregation from genome-wide association and other genetic association studies

Genes (23):
- CD209 (CD209 molecule)
- DEFB1 (defensin beta 1)
- FCER1A (Fc epsilon receptor Ia)
- FLG (filaggrin)
- GSTM1 (glutathione S-transferase mu 1)
- GSTP1 (glutathione S-transferase pi 1)
- GSTT1 (glutathione S-transferase theta 1)
- HLA-A (major histocompatibility complex, class I, A)
- HLA-B (major histocompatibility complex, class I, B)
- HLA-DQA1 (major histocompatibility complex, class II, DQ alpha 1)
- HLA-DQB1 (major histocompatibility complex, class II, DQ beta 1)
- HLA-DRB1 (major histocompatibility complex, class II, DR beta 1)
- HRH4 (histamine receptor H4)
- IL10 (interleukin 10)
- IL1B (interleukin 1 beta)
- IL1RN (interleukin 1 receptor antagonist)
- IL4 (interleukin 4)
- IL6 (interleukin 6)
- KLK7 (kallikrein related peptidase 7)
- MBL2 (mannose binding lectin 2)
- NAT2 (N-acetyltransferase 2)
- SPINK5 (serine peptidase inhibitor Kazal type 5)
- TNF (tumor necrosis factor)
